Organism: Xenopus laevis
Source: Alliance of Genome Resources disease annotations
Evidence codes: IEA electronic annotation

Associated genes (2):
- stub1.L (STIP1 homology and U-box containing protein 1, E3 ubiquitin protein ligase L homeolog): implicated via orthology, IEA based on STUB1 (Hsa)
- stub1.S (STIP1 homology and U-box containing protein 1, E3 ubiquitin protein ligase S homeolog): implicated via orthology, IEA based on STUB1 (Hsa)

Disease: autosomal recessive spinocerebellar ataxia 16
An autosomal recessive cerebellar ataxia that is characterized by truncal and limb ataxia resulting in gait instability and that has material basis in homozygous or compound heterozygous mutation in the STUB1 gene on chromosome 16p13.
Identifier: DOID:0080029
Synonyms: SCAR16
Parent terms: is a autosomal recessive cerebellar ataxia
